ZKSCAN1 (zinc finger with KRAB and SCAN domains 1)
Homo sapiens, ChEA3 tissue library, other lower GI

Content: genes co-expressed with the factor in samples of this tissue

Co-expressed genes (300):
MYSM1 SFPQ EFCAB7 PAN3 MTX3 ZNF37BP ZFYVE16 N4BP2L2 UBXN7 NKTR MBTD1 THOC1 POLI HP1BP3 BCLAF1 CARF TIA1 TRIM33 DHX36 CLK4 TASOR IFT80 PCMTD1 DDX17 DCAF17
UBN2 OXR1 RFX3 TTC14 THOC2 SCAF11 SLC25A36 FNBP1L ZNF326 FBXO11 SMC6 TAS2R20 TIGD7 PAPOLA NSD3 ZNF117 MRE11 ICE2 SRSF10 AC026348.1 RBAK DDHD2 RP11-192M23.1 AC007000.10 AACSP1
DPY19L2P1 CERT1 WDR35 ZNF443 ZNF107 SYNCRIP DDX6 TRAPPC6B MSL2 PNISR CHORDC1 DGKH TMED8 DMTF1 KTN1 RBM26 ALG10B WDR5B GXYLT1 SF3B1 CACUL1 TMEM123 PTAR1 HOOK3 GTPBP10
ZRANB2 FAM76B SNX14 CHIC1 ZNF680 RUFY2 FMR1 ZDHHC17 NHLRC3 ZNF33A XPO1 BIVM ZNF780B ZBTB26 PCMTD2 FAM13B CBR4 GPR180 RUFY3 DPY19L3 RCOR3 PCNX4 AKAP11 ZBED8 ADAM22
ZNF253 TLK1 STAM2 INTS2 ZNF709 ATRX SREK1 AEBP2 LONRF1 ZNF84 ZNF248 SLC25A40 CEP85L EPM2AIP1 NUFIP2 GTF2H2C_2 GPBP1 CBFB IREB2 ZNF770 APPL1 FEZ2 CNOT6 RP3-382I10.7 CGGBP1
CEP95 SPRY3 ZNF354C CPSF6 ZFP28 RBBP4 MRPL42 SPIN3 E2F5 CCNT2 SMARCAD1 MFN1 HECTD2 ZNF572 RP11-474D14.2 ETAA1 WSB1 CDH12P2 ZMYM2 ZNF24 SMAD4 TCAIM MYEF2 MAP4K5 RANBP6
ZBTB41 MARCHF7 ANGEL2 ORC2 POT1 ZBTB33 ZNF197 KATNBL1 UBA6 PURB FAM199X ZNF799 RP11-797H7.1 ZNF510 ALG6 CASD1 DCUN1D4 PRKD3 SENP6 CTAGE7P PRPF39 DPY19L2 IPO7 USP33 CCDC82
SUV39H2 ZNF441 UBA5 CCDC14 SLC30A6 JMY GNPDA2 PDE6C GTF2A1 PHF6 GOLGA8J TIAL1 APPBP2 CCNJ B3GALNT1 BMI1 ZNF182 PPP2R5E CATSPERE HNRNPU MANEA GOPC CTD-2623N2.3 PHC3 KLHL28
CMTR2 CHML BNIP3P17 CALM2P2 MIER1 CNTN3 YIPF6 PSIP1 RANBP2 TP53INP1 ZBTB1 FGFR1OP2 RNF146 TMEM106B TUBE1 NFAT5 DCAF16 KLHL7 MSANTD2 IQCB1 TAS2R14 PIK3C2A PPWD1 ODR4 PRPF40A
ZNF146 ADAM10 AGL YTHDC2 TAS2R6P ASB4 MAP3K2 ZNF25 GEN1 PAPOLG NFYA SOCS4 CEP43 CLK1 OTUD4 ZNF207 CLHC1 TRMT13 TRIM23 SIRT1 CH17-258A22.4 RC3H2 EIF4E CCP110 DZIP3
RP11-382D8.3 KLHL24 CAPN7 FAR1 ALG13 FKTN MAP4K3 ZNF217 BRAF ZNF83 KLHL9 SLC33A1 RP11-64D22.1 ERGIC2 MOB1B MICU2 TMTC3 ZBTB44 ZNF654 CD46 NHLRC2 TOP2B IKZF5 YAP1 CCDC117
C2CD5 KANSL1L RNF138 PTBP2 IGIP SRSF6 PTPN4 ELMOD2 RCHY1 FSD1L ZMYM1 ZNF655 CCNC ZNF33B SNAPC3 RB1 FUBP1 GPCPD1 ZNF300 CCDC66 TRAPPC13 NR2C1 MIOS TRNT1 PIGN
